Organism: Danio rerio
Source: FishEnrichr library Phenotype GeneRIF Predicted zscore
Set type: genes predicted for the term from their co-expression with genes already linked to it

Genes (112):
tbxta, rarab, sall4, elavl1a, cnot8, ddx27, tdgf1, id1, etv4, leo1, pou5f3, gar1, sox3, has2, stm, hes6, chd7, vrtn, arf5, uhrf1, smarca4a, sae1, ajuba, dtl, metap2b,
ctcf, nop10, dkc1, tp53, pcdh18b, bms1, sp1, snai1a, prickle1b, ccnd1, gbx1, wdr43, brd2a, sox11a, kri1, ror2, eve1, gpc4, vangl2, akap12b, bmp7a, gsc, med27, gdf3, ezh2,
cdc25b, atp2b1a, ssrp1a, ruvbl1, fbl, snw1, tbx16, cdkn1bb, apela, bmp2b, vgll4l, cdt1, cdk2, gspt1l, snu13b, rbmx, wnt11, rac1a, sox11b, nanog, esco2, dvl2, nipblb, porcnl, smo,
her5, dhx16, cfdp1, bmp4, foxi1, vox, pnrc2, hdac1, ttk, fgfr1a, noto, arf1, sfrp1a, her1, prmt6, etv5b, mych, mapk14a, ncaph, her7, fzd7b, cyp26a1, slc43a1a, aurka, prim1,
ryk, pnn, cxcr4a, ddx39ab, smad5, asb11, unga, nucleolin, desi2, cdc6, pbx4, hcfc1a

Gene list: ventral mesenchyme
